Organism: Homo sapiens
Source: miEAA, NPInter precursor

microRNAs (3):
- hsa-mir-196a-2
- hsa-mir-29c
- hsa-mir-30c-1

microRNA set: NONHSAG032148
